# 7SK snRNA binding

Organism: Drosophila melanogaster
Source: Gene Ontology annotations
Aspect: molecular function
Evidence codes: IBA biological aspect of ancestor; IDA direct assay

Binding to a 7SK small nuclear RNA (7SK snRNA).

Genes annotated directly (2):
- Hexim (Hexamethylene bisacetamide inducible): enables, IDA PMID:22379134; IBA
- Larp7 (La related protein 7): enables, IDA PMID:22379134

Identifier: GO:0097322
Synonyms: 7SK small nuclear RNA binding
Parent terms: is a snRNA binding
